ADAMTS19 (Homo sapiens): relations recorded in curated interaction databases

ADAMTS19 interacts with H2BC9 (IntAct/BioGRID) [PMID 30021884]; SCGB2A2 (BioGRID) [PMID 33961781].